nucleocytoplasmic transport
Homo sapiens, Harmonizome dataset GO Biological Process Annotations 2025

The directed movement of molecules between the nucleus and the cytoplasm. (Gene Ontology, GO_0006913)

Link: http://amigo.geneontology.org/amigo/term/GO:0006913
Set type: biological process
Association: gene-biological process associations from curated gene annotations
Measurement: association by literature curation

Genes (51):
AAAS, AHCTF1, ANP32A, ATXN1, BACH2, CDAN1, CDKN1B, CDPF1, CITED1, GLE1, HNRNPA1, HTATIP2, LSG1, MALT1, NDC1, NEMF, NPM1, NUP107, NUP133, NUP153, NUP155, NUP160, NUP188, NUP205, NUP210,
NUP214, NUP35, NUP37, NUP42, NUP43, NUP50, NUP54, NUP58, NUP62, NUP85, NUP88, NUP93, NUP98, POM121, RANBP2, RANGAP1, RBM15B, RGS14, RITA1, RNASE7, RSRC1, SEC13, SEH1L, TPR, UBE2I,
XPO1
